Organism: Mus musculus
Source: MSigDB 2026.2.Mm, Reactome pathways

Members (48):
- Akr1c18 (aldo-keto reductase family 1, member C18)
- Akr1c19 (aldo-keto reductase family 1, member C19)
- Rdh10 (retinol dehydrogenase 10 (all-trans))
- Cyp26a1 (cytochrome P450, family 26, subfamily a, polypeptide 1)
- Dlat (dihydrolipoamide S-acetyltransferase)
- Pdk1 (pyruvate dehydrogenase kinase, isoenzyme 1)
- Ppard (peroxisome proliferator activator receptor delta)
- Aldh1a3 (aldehyde dehydrogenase family 1, subfamily A3)
- Aldh8a1 (aldehyde dehydrogenase 8 family, member A1)
- Rarg (retinoic acid receptor, gamma)
- Crabp1 (cellular retinoic acid binding protein I)
- Aldh1a2 (aldehyde dehydrogenase family 1, subfamily A2)
- Rdh13 (retinol dehydrogenase 13 (all-trans and 9-cis))
- Pdk3 (pyruvate dehydrogenase kinase, isoenzyme 3)
- Aldh1a1 (aldehyde dehydrogenase family 1, subfamily A1)
- Dhrs3 (dehydrogenase/reductase 3)
- Dhrs9 (dehydrogenase/reductase 9)
- Akr1c14 (aldo-keto reductase family 1, member C14)
- Akr1c6 (aldo-keto reductase family 1, member C6)
- Sdr16c5 (short chain dehydrogenase/reductase family 16C, member 5)
- Rxra (retinoid X receptor alpha)
- Pdk4 (pyruvate dehydrogenase kinase, isoenzyme 4)
- Rdh11 (retinol dehydrogenase 11)
- Akr1c12 (aldo-keto reductase family 1, member C12)
- Pdk2 (pyruvate dehydrogenase kinase, isoenzyme 2)
- Dhrs4 (dehydrogenase/reductase 4)
- Pdha1 (pyruvate dehydrogenase E1 alpha 1)
- Rarb (retinoic acid receptor, beta)
- Dld (dihydrolipoamide dehydrogenase)
- Akr1c20 (aldo-keto reductase family 1, member C20)
- Cyp26b1 (cytochrome P450, family 26, subfamily b, polypeptide 1)
- Akr1c21 (aldo-keto reductase family 1, member C21)
- Rxrb (retinoid X receptor beta)
- Crabp2 (cellular retinoic acid binding protein II)
- Adh4 (alcohol dehydrogenase 4 (class II), pi polypeptide)
- Rdh14 (retinol dehydrogenase 14 (all-trans and 9-cis))
- Rdh1 (retinol dehydrogenase 1 (all trans))
- Akr1c13 (aldo-keto reductase family 1, member C13)
- Pdhb (pyruvate dehydrogenase (lipoamide) beta)
- Adh1 (alcohol dehydrogenase 1 (class I))
- Pdha2 (pyruvate dehydrogenase E1 alpha 2)
- Rxrg (retinoid X receptor gamma)
- Rdh5 (retinol dehydrogenase 5)
- Fabp5 (fatty acid binding protein 5, epidermal)
- Rara (retinoic acid receptor, alpha)
- Akr1cl (aldo-keto reductase family 1, member C-like)
- Pdhx (pyruvate dehydrogenase complex, component X)
- Cyp26c1 (cytochrome P450, family 26, subfamily c, polypeptide 1)

Gene set: REACTOME_SIGNALING_BY_RETINOIC_ACID
Signaling by Retinoic Acid
Exact source: R-MMU-5362517
